Organism: Homo sapiens
Source: DisGeNET, all sources
Class: Neoplastic Process

Score 0.1 to 0.3 (1):
- ERG (ETS transcription factor ERG)

Score below 0.1, mostly text-mined (110):
- PTEN (phosphatase and tensin homolog)
- LMNA (lamin A/C)
- GSTP1 (glutathione S-transferase pi 1)
- TMPRSS2 (transmembrane serine protease 2)
- DYNLL1 (dynein light chain LC8-type 1)
- PCA3 (prostate cancer associated 3)
- KLK3 (kallikrein related peptidase 3)
- TP53 (tumor protein p53)
- ANXA1 (annexin A1)
- BCL2 (BCL2 apoptosis regulator)
- BRCA2 (BRCA2 DNA repair associated)
- CD44 (CD44 molecule (IN blood group))
- DUSP1 (dual specificity phosphatase 1)
- ERBB2 (erb-b2 receptor tyrosine kinase 2)
- ESR2 (estrogen receptor 2)
- MMP9 (matrix metallopeptidase 9)
- MYC (MYC proto-oncogene, bHLH transcription factor)
- PTGS2 (prostaglandin-endoperoxide synthase 2)
- PSCA (prostate stem cell antigen)
- MAGI2 (membrane associated guanylate kinase, WW and PDZ domain containing 2)
- SENP1 (SUMO specific peptidase 1)
- RICTOR (RPTOR independent companion of MTOR complex 2)
- ACTB (actin beta)
- ALDH1A1 (aldehyde dehydrogenase 1 family member A1)
- APC (APC regulator of Wnt signaling pathway)
- APOD (apolipoprotein D)
- APRT (adenine phosphoribosyltransferase)
- FAS (Fas cell surface death receptor)
- AR (androgen receptor)
- STS (steroid sulfatase)
- CAV1 (caveolin 1)
- CDKN3 (cyclin dependent kinase inhibitor 3)
- CHEK1 (checkpoint kinase 1)
- CTNNB1 (catenin beta 1)
- CTSH (cathepsin H)
- DCN (decorin)
- DSPP (dentin sialophosphoprotein)
- LPAR1 (lysophosphatidic acid receptor 1)
- EDNRB (endothelin receptor type B)
- EGFR (epidermal growth factor receptor)
- EPOR (erythropoietin receptor)
- ESR1 (estrogen receptor 1)
- F2RL2 (coagulation factor II thrombin receptor like 2)
- FASN (fatty acid synthase)
- FGF13 (fibroblast growth factor 13)
- GDNF (glial cell derived neurotrophic factor)
- GLB1 (galactosidase beta 1)
- GSTA1 (glutathione S-transferase alpha 1)
- GTF2H1 (general transcription factor IIH subunit 1)
- HMOX1 (heme oxygenase 1)
- FOXA1 (forkhead box A1)
- IGFBP3 (insulin like growth factor binding protein 3)
- IGFBP7 (insulin like growth factor binding protein 7)
- MCAM (melanoma cell adhesion molecule)
- MET (MET proto-oncogene, receptor tyrosine kinase)
- MFAP1 (microfibril associated protein 1)
- MKI67 (marker of proliferation Ki-67)
- MMP13 (matrix metallopeptidase 13)
- MUTYH (mutY DNA glycosylase)
- NGF (nerve growth factor)
- NPY (neuropeptide Y)
- ABCB1 (ATP binding cassette subfamily B member 1)
- PIK3CA (phosphatidylinositol-4,5-bisphosphate 3-kinase catalytic subunit alpha)
- PIK3CB (phosphatidylinositol-4,5-bisphosphate 3-kinase catalytic subunit beta)
- PIM1 (Pim-1 proto-oncogene, serine/threonine kinase)
- PIK3CD (phosphatidylinositol-4,5-bisphosphate 3-kinase catalytic subunit delta)
- PIK3CG (phosphatidylinositol-4,5-bisphosphate 3-kinase catalytic subunit gamma)
- RBP1 (retinol binding protein 1)
- RXRA (retinoid X receptor alpha)
- SFRP2 (secreted frizzled related protein 2)
- SKP2 (S-phase kinase associated protein 2)
- SLC2A5 (solute carrier family 2 member 5)
- SPINK1 (serine peptidase inhibitor Kazal type 1)
- SPP1 (secreted phosphoprotein 1)
- STAT3 (signal transducer and activator of transcription 3)
- ZEB1 (zinc finger E-box binding homeobox 1)
- TFAP2A (transcription factor AP-2 alpha)
- TIMP4 (TIMP metallopeptidase inhibitor 4)
- TLR5 (toll like receptor 5)
- TNFRSF1B (TNF receptor superfamily member 1B)
- EZR (ezrin)
- KMT2D (lysine methyltransferase 2D)
- SPOP (speckle type BTB/POZ protein)
- UXT (ubiquitously expressed prefoldin like chaperone)
- CFLAR (CASP8 and FADD like apoptosis regulator)
- SQSTM1 (sequestosome 1)
- LONP1 (lon peptidase 1, mitochondrial)
- CYP7B1 (cytochrome P450 family 7 subfamily B member 1)
- GDF15 (growth differentiation factor 15)
- RBX1 (ring-box 1)
- AGR2 (anterior gradient 2, protein disulphide isomerase family member)
- KHDRBS1 (KH RNA binding domain containing, signal transduction associated 1)
- RASSF1 (Ras association domain family member 1)
- CBX3 (chromobox 3)
- TBC1D9 (TBC1 domain family member 9)
- SIRT1 (sirtuin 1)
- AMACR (alpha-methylacyl-CoA racemase)
- NUP62 (nucleoporin 62)
- HPGDS (hematopoietic prostaglandin D synthase)
- PYCARD (PYD and CARD domain containing)
- RMC1 (regulator of MON1-CCZ1)
- DCTN4 (dynactin subunit 4)
- PTOV1 (PTOV1 extended AT-hook containing adaptor protein)
- TLR9 (toll like receptor 9)
- EAF2 (ELL associated factor 2)
- PARD3 (par-3 family cell polarity regulator)
- MMP26 (matrix metallopeptidase 26)
- ACKR3 (atypical chemokine receptor 3)
- MIB1 (MIB E3 ubiquitin protein ligase 1)
- CREB3L4 (cAMP responsive element binding protein 3 like 4)

Disease: High-Grade Prostatic Intraepithelial Neoplasia
UMLS: C1168327
